# L-valine transmembrane transporter activity

Organism: Pseudomonas aeruginosa PAO1
Source: Gene Ontology annotations
Aspect: molecular function
Evidence codes: IBA biological aspect of ancestor

Enables the transfer of L-valine from one side of a membrane to the other. L-valine is 2-amino-3-methylbutanoic acid.

Genes annotated directly: enables, IBA (6):
- braB (branched-chain amino acid transporter)
- braD (branched-chain amino acid ABC transporter permease BraD)
- braF (ABC transporter ATP-binding protein)
- braZ (branched-chain amino acid transport system 3 carrier protein)
- PA4910 (ABC transporter ATP-binding protein)
- PA4912 (branched-chain amino acid ABC transporter)

Identifier: GO:0005304
Parent terms: is a neutral L-amino acid transmembrane transporter activity; is a L-amino acid transmembrane transporter activity; is a branched-chain amino acid transmembrane transporter activity
